PMC6684391 F6
Homo sapiens, Enrichr library PFOCR Pathways 2023

Study: PMC6684391
Set type: genes read from a pathway figure of a published paper
Resource: https://pfocr.wikipathways.org/

Genes (9):
- IL1B (interleukin 1 beta)
- TYK2 (tyrosine kinase 2)
- IFNG (interferon gamma)
- JAK1 (Janus kinase 1)
- TLR4 (toll like receptor 4)
- IL6 (interleukin 6)
- RELA (RELA proto-oncogene, NF-kB subunit)
- STAT1 (signal transducer and activator of transcription 1)
- MYD88 (MYD88 innate immune signal transduction adaptor)
